Organism: Homo sapiens
Source: DisGeNET, all sources
Class: Disease or Syndrome

Score 0.3 or more (2):
CREBBP, EP300

Score 0.1 to 0.3 (5):
- SMOC1 (SPARC related modular calcium binding 1)
- EIF4E (eukaryotic translation initiation factor 4E)
- OPN1LW (opsin 1, long wave sensitive)
- PAG1 (phosphoprotein membrane anchor with glycosphingolipid microdomains 1)
- PCBP4 (poly(rC) binding protein 4)

Score below 0.1, mostly text-mined (24):
HTC2 MECP2 RECQL4 ENOSF1 BMP2 CREB1 FOXG1 HBA1 HBA2 TNC IGFALS OGG1 POU1F1 SHH SLC20A1 SMARCA2 SMARCA4 TWIST1 TMPRSS11D ZEB2 SRCAP TNFRSF13B KAT6B NIPBL

Disease: Rubinstein-Taybi Syndrome
UMLS: C0035934
